Organism: Homo sapiens
Source: Harmonizome dataset GeneRIF Biological Term Annotations
Set type: biological term
Association: gene-biological term associations from literature-supported statements describing functions of genes
Measurement: association by literature curation

Genes (19):
- AKT1 (AKT serine/threonine kinase 1)
- PROM1 (prominin 1)
- NFKB1 (nuclear factor kappa B subunit 1)
- BCL6 (BCL6 transcription repressor)
- SOX4 (SRY-box transcription factor 4)
- IL3RA (interleukin 3 receptor subunit alpha)
- PML (PML nuclear body scaffold)
- NOTCH1 (notch receptor 1)
- RARA (retinoic acid receptor alpha)
- CEBPA (CCAAT enhancer binding protein alpha)
- GSK3B (glycogen synthase kinase 3 beta)
- MYC (MYC proto-oncogene, bHLH transcription factor)
- MIR21 (microRNA 21)
- MIR196B (microRNA 196b)
- TNF (tumor necrosis factor)
- NPM1 (nucleophosmin 1)
- TP53 (tumor protein p53)
- TGFB1 (transforming growth factor beta 1)
- FGF7 (fibroblast growth factor 7)

Gene list: leukemiainitiating
